# GSK350559

Organism: Homo sapiens
Source: Probes & Drugs

Targets (21):
- MAP2K1 (mitogen-activated protein kinase kinase 1): inhibitor; biochemical pActivity 5.61
- RET (ret proto-oncogene): inhibitor; biochemical pActivity 5.86
- VDAC3 (voltage dependent anion channel 3): inhibitor; biochemical pActivity 5.69
- MET (MET proto-oncogene, receptor tyrosine kinase): inhibitor; biochemical pActivity 5.75
- FLT4 (fms related receptor tyrosine kinase 4): inhibitor; biochemical pActivity 6.0
- PIP4K2C (phosphatidylinositol-5-phosphate 4-kinase type 2 gamma): inhibitor; biochemical pActivity 6.87
- ABCD3 (ATP binding cassette subfamily D member 3): inhibitor; biochemical pActivity 5.8
- DDR1 (discoidin domain receptor tyrosine kinase 1): inhibitor; biochemical pActivity 6.4
- STK4 (serine/threonine kinase 4): inhibitor; biochemical pActivity 5.75
- STK3 (serine/threonine kinase 3): inhibitor; biochemical pActivity 5.72
- PIM2 (Pim-2 proto-oncogene, serine/threonine kinase): inhibitor; biochemical pActivity 5.69
- RIPK3 (receptor interacting serine/threonine kinase 3): inhibitor; biochemical pActivity 5.95
- FLT3 (fms related receptor tyrosine kinase 3): inhibitor; biochemical pActivity 6.18
- TNK1 (tyrosine kinase non receptor 1): inhibitor; biochemical pActivity 6.58
- YES1 (YES proto-oncogene 1, Src family tyrosine kinase): inhibitor; biochemical pActivity 6.34
- MAP2K2 (mitogen-activated protein kinase kinase 2): inhibitor; biochemical pActivity 5.81
- MAP4K2 (mitogen-activated protein kinase kinase kinase kinase 2): inhibitor; biochemical pActivity 5.72
- BUB1 (BUB1 mitotic checkpoint serine/threonine kinase): inhibitor; biochemical pActivity 6.57
- EGFR (epidermal growth factor receptor): inhibitor; biochemical pActivity 5.72
- MAPK9 (mitogen-activated protein kinase 9): inhibitor; biochemical pActivity 6.03
- GRK2 (G protein-coupled receptor kinase 2): inhibitor; biochemical pActivity 5.77
